# Mouse Motor Cortex-subclass-microglia / Perivascular Macrophage

Organism: Mus musculus
Source: Enrichr library Azimuth 2023
Set type: marker genes of a cell type
Resource: https://azimuth.hubmapconsortium.org/

Genes (9):
- Cx3cr1 (C-X3-C motif chemokine receptor 1)
- C1qb (complement component 1, q subcomponent, beta polypeptide)
- Tgfbr1 (transforming growth factor, beta receptor I)
- Zfhx3 (zinc finger homeobox 3)
- Ctss (cathepsin S)
- C1qa (complement component 1, q subcomponent, alpha polypeptide)
- C1qc (complement component 1, q subcomponent, C chain)
- Selplg (selectin, platelet (p-selectin) ligand)
- Hexb (hexosaminidase B)
